Organism: Homo sapiens
Source: ChEA3 tissue library, all tissues
Content: genes co-expressed with the factor in samples of this tissue

Co-expressed genes (300):
MTSS2 ABCA2 PLEKHB1 GPRC5B DNAJB2 HCN2 FAM168A NDRG2 ZCCHC24 TOM1L2 PIP5K1C NCS1 CLIP2 ASPNAT ITPK1 MAP4 MINK1 CDC42BPB THRA KCNJ10 FGF1 TPPP PCDHGC3 PLEKHM2 SPTAN1
MTURN LYNX1 NFIX PAQR6 TAOK2 DAAM2 SORT1 SBF1 ABR GAS7 SLC25A23 DLG4 PPP3R1 SIRPA PPP1R9B SKI NCDN ACAP3 ADORA1 GABBR1 TSC22D4 GFAP CADM4 CSRP1 MAPK8IP1
ATN1 LGI3 AQP4 MAP1A PKD1 MEGF8 ADD1 FAIM2 PLXNB3 DNAJC5 CTIF SNPH MPRIP ADGRB2 NDST1 ATXN7L3 GIT1 KCNJ9 CENPB BCL2L2 GDI1 TEF ZC3H7B PTPA CNTNAP1
LMTK1 KIF1C CERS1 SPTBN4 APP KIF5A PDZD4 WBP2 BRSK1 PTGDS KIAA0513 ZBTB47 ARHGEF25 TFE3 PRKACA MAP3K10 FAM168B CPLX1 DKK3 CPLX2 PACSIN1 SCAF1 CAMTA2 IRAG1 RP5-1187M17.10
HIPK2 ZER1 GNB1 ARF3 ITPKB DGKZ SCARA3 CERCAM IDS KLC2 DNM1 ATP1B2 PHYHIP CADM3 UPF1 SLC1A2 GRIN1 DAB2IP NFE2L1 ARHGEF17 LRP1 TLE5 ATP1A2 GPC1 TOLLIP
CIC SEPTIN4 MAPK8IP3 IQSEC1 FBXL16 MBP CAMKK2 TNK2 LMTK3 TUBB4A PNPLA6 ARHGEF11 KCTD2 SNCB CD81 ARHGAP35 ZBTB4 AGAP3 PRKAR1B KCNH3 KIF1A SYN1 BTBD2 FBXO2 CUEDC1
GNB2 TIMP2 YWHAG ARL8A ANKRD52 IQSEC2 SEPTIN5 CALM3 CAMK2A GNAO1 AKT1 AGAP2 MAPK4 DGCR2 PSD DTNA ARHGEF4 STX1B NRXN2 RALGDS B3GAT1 TNPO2 GRINA MLLT1 MAPRE3
MLC1 GAS2L1 AGPAT3 AHCYL1 TBC1D9B NCOR2 SH3BP5L GNAI2 CDK18 SELENON ADAM11 FLNA PPP2R2C CLPTM1 DCTN1 EPB41L1 SPTBN1 RXRA KNDC1 GABRD AIFM3 PRNP TMEM184B SLC22A17 TLN1
PPP1R12C SPOCK1 CARNS1 SLC17A7 OGFRL1 SEPTIN8 AK5 CASKIN1 DENND5A SIN3B PI4KA RPS6KA4 TRIM8 RAB5B CEP170B PDXK MYRF DYNLL2 FGFRL1 RAPGEF4 NSMF CEND1 ERF NACC1 S100B
KIFC2 RAB11FIP5 TTYH3 HAPLN2 TMEM235 CAPNS1 FAM131B ITM2C RNF187 MXD4 ANAPC2 QKI SDF4 ATP1A3 ACTN4 DVL1 IGSF8 ZNF358 SPRYD3 DIRAS1 CRTC1 MRAS SCRN1 USF2 SYN2
NGEF CA11 PCDHGC5 TTYH2 INPPL1 CLSTN3 HPCAL4 RUSC2 SNAP25 JPH3 KCNC3 SLC12A4 PLXNB2 SLC12A5 SLC4A2 MAP7D1 LASP1 BOK AP2B1 INTS1 HTRA1 KCNJ4 TMEM151B RHOB MYH9
ATP2B2 DYNC1H1 SYNGR1 PNMA8B LRP3 CORO2B CHPF2 TECPR2 MAG NRGN PPP2R5B OLFM2 GRIN2C ATP2A2 NELFB PPFIA4 NEURL4 PHC2 APLP1 LRP10 MAPK8IP2 PIK3R2 PACS2 MICAL2 ARHGAP21

Transcription factor: NACC2 (NACC family member 2)
